Transcription factor: MNT (MAX network transcriptional repressor)
Species: Homo sapiens
Database: ChEA3 tissue library, liver
Content: genes co-expressed with the factor in samples of this tissue

Co-expressed genes (300):
RIPOR1, ZNF316, SKOR1, PPP1R9B, ITPRIPL2, DLGAP4, CSPG4P10, BAHD1, SELENON, PABPC4, PLEKHM2, GRAMD1A, FBXL19, CAMTA2, ZBTB45P2, KIAA1614, NEURL4, SMURF1, SBNO2, TCTN2, SLC4A2, NPAS2, TRIOBP, CROCCP3, CARD14,
SIX5, ZSWIM9, RP11-291L22.9, MYADML2, TANC2, KATNIP, RAP1GAP2, ATN1, AMPD2, CIC, ZBTB45P1, GLIS2, BEND3P3, PCBP1, RNF44, FHOD3, ZNF785, ZBTB45, FUT4, CICP16, MAP3K10, MYADM, ARHGEF25, RP11-274B21.2, CTC-281F24.5,
GAPDHS, CTDNEP1, MDC1, CYP27B1, FBXW8, CCDC9, PELI3, AF011889.5, SPNS1, CAPN15, SYNM, SH3BP1, RP11-250H24.2, GOLGA2P10, ALX3, FBRS, NCKAP5L, RP11-1280N14.3, KLC2, TMEM184B, SGSM2, RPTOR, AC004840.8, FLRT1, BAG3,
RP3-511B24.5, RP11-266K4.1, ATXN2L, RAB40A, BEND3P1, AC005154.7, LZTS2, TEPSIN, CHFR, PKD1P6, LINC03124, RP11-330M2.4, ZNRF2P2, FOXC1, RP11-106M3.2, RP11-723O4.3, C1QTNF9B, SAMD4B, CHTOP, BICRA, CSPG4P11, CSNK1E, MTA1, PCBP2, AC093724.2,
PDPK2P, MATN1, CATSPERZ, PAX9, IER5L, COG7, FAM53C, JRK, RP11-211G3.2, CTD-3088G3.8, SVIL2P, PRMT2IP, PDPR, ZNF629, HMGB3P20, DUXAP8, BANP, RP11-435F17.3, PIEZO1, NUMA1, RAI1, GALNT2, CSNK1G1, CHRNB2, MAP7D1,
MROH1, RP11-574K11.31, NCOR2, AC027682.1, NUTM2D, CABP1, RP11-141C7.5, ZNF598, ANTXRL, FAM168A, MANEAL, RAB3A, EDC4, CCDC192, RP11-551L14.8, MEF2D, FBXW10B, RP11-795F19.5, CDYL2, AMZ1, RP11-392E22.5, STRIP1, TINCR, PYY2, AGAP2,
DOT1L, RP11-55J15.2, FKBP4, ZNF865, ZFAT, PFN1P6, LRRC37BP1, PPIEL, DFFBP1, ZBTB32, FOXD3, R3HDM2, RP11-727F15.14, AC243587.1, HMGN2P5, RP11-274B21.12, VPS11, RP11-27I1.4, RP11-248C1.3, CSPG4P13, FAM27B, GPAA1P1, KCNK15, ZNF205, GLUD1P3,
GCSHP3, RP1-283E3.4, PMM2, SLC25A24P1, SCAF1, SSPOP, IL17RA, SLC5A10, RNASE3, NUS1P2, FBP2, RP11-104G3.2, RP11-123K3.4, FAM91A3P, TAOK1, CACNA1C, RAET1G, CROCC, RP11-885B4.2, RP11-1212A22.1, TSSK2, RP11-1281K21.2, LA16C-60H5.7, PKD1, AC010642.2,
KCNIP2, RP11-508N22.9, NBPF5P, RP11-727A23.1, PCDHGA1, AC092835.2, AGAP1, WIZ, CRTC3, SMURF2P1, BMS1, RP11-213G2.1, RP11-295H24.3, HSD3BP5, TMEM44, SPDYE15, TRIM39, NR2E3, LIAT1, PARGP1, ADAD2, BMS1P22, RPSAP41, RP11-236F9.2, NAA60,
PDZK1P1, RP11-23J9.6, RPH3A, RP11-495P10.10, FOXK2, CD101, AGAP14P, HCG9P5, CLCN7, ODF2, RP11-407P15.1, ZSWIM8, RP11-69H7.2, LMAN1L, UNC119B, PCBP2P1, ARHGDIA, RP11-307N16.6, RP4-614O4.11, PAX8, MED15, CTTNBP2NL, BRD3OS, DEFB109D, RP11-100G15.12,
NUP210P3, EIF4ENIF1, RP11-848G14.2, RP11-576N17.3, PIP5K1C, IDI2, TNRC18, CTD-2666L21.1, MBLAC1, FXYD6-FXYD2, SPDYE12, RP11-574E24.3, MUC22, RP11-496H1.1, C6orf47, SPDYE2B, PIK3R6, H3-7, ZNF512, TLR2, SCGB1A1, RP11-274B21.13, SMG1P6, SPATA20P1, RP11-403I13.9,
RPS21P4, FAM238A, WDR24, AC005779.2, LDHAL6B, RP11-458D21.5, HCG22, ULK4P2, PFN1P3, RPL23AP34, DOC2B, IGKJ2, SDHAP1, RP11-346J10.2, FAM238B, PSPC1P1, AC213203.1, PTCHD3P1, ABL2, ENDOU, XX-FW81066F1.2, XKR7, FAM157A, ST3GAL1P1, FAM25A
